ARD1 (Saccharomyces cerevisiae): relations recorded in curated interaction databases

ARD1 interacts with AAC1 (IntAct/BioGRID) [PMID 1600941, 11805826, 14517307, 16429126, 16554755, 17541948]; ENO1 (IntAct/BioGRID) [PMID 11805826, 16429126]; GBP2 (IntAct) [PMID 16429126]; IMD1 (IntAct) [PMID 16554755]; NAB2 (BioGRID) [PMID 19840948]; NAT5 (IntAct/BioGRID) [PMID 14517307, 16554755]; PAB1 (IntAct) [PMID 16429126]; RPL27A (IntAct) [PMID 16429126]; RPL3 (IntAct/BioGRID) [PMID 16429126, 17541948]; RPL30 (IntAct) [PMID 16429126]; RPL35A (BioGRID) [PMID 17541948]; RPL5 (IntAct) [PMID 16429126]; RPS17A (IntAct) [PMID 16429126]; RPS17B (IntAct) [PMID 16429126]; RPS3 (BioGRID) [PMID 17541948]; SNU13 (IntAct/BioGRID) [PMID 16554755]; SSA2 (IntAct) [PMID 16429126, 19536198]; XRN1 (IntAct) [PMID 16429126].
ARD1 is in a complex with AAC1 (IntAct) [PMID 11274203, 12890471, 14681455, 18615858]; NAT5 (IntAct) [PMID 11274203, 12890471, 14681455, 18615858].